Organism: Canis lupus familiaris
Source: Gene Ontology annotations
Aspect: molecular function
Evidence codes: IEA electronic annotation

Genes annotated directly (2):
- GBA1 (glucosylceramidase beta 1): enables, IEA
- GBA2 (glucosylceramidase beta 2): enables, IEA

GO term: steryl-beta-glucosidase activity
Catalysis of the reaction: cholesteryl-beta-D-glucoside + H2O = D-glucose + cholesterol.
Identifier: GO:0050295
Synonyms: steryl-b-glucosidase activity
Parent terms: is a beta-glucosidase activity
